Organism: Danio rerio
Source: FishEnrichr library Phenotype GeneRIF Predicted zscore
Set type: genes predicted for the term from their co-expression with genes already linked to it

Genes (83):
agt ahi1 aldh1a2 amh angptl6 anxa4 aplnra apoc1 ar bbip1 cat ccl25b cdkl1 cdo1 cep72 cetn4 cfap53 cisha cldn15lb cldnb cxcl18b cxcl8b.1 cyp11a1.2 cyp27b1 daw1
dhrs9 dio1 dio2 dmrt1 dnaaf4 drc4 dzip1l ehd1b elavl2 esr2a esr2b f10 fn1b foxa2 foxj1a foxq1a gadd45ba gpx4a hamp hmgcs1 hsd17b4 ift56 igf2b jdp2b kcng4b
kif17 kif3a leg1.1 leg1.2 met mmp2 mustn1a net1 odad3 optn pgr piwil1 pkp2 prdm1a prok2 rbp4 rdh1 sdc2 shbg slc26a2 slc2a10 slc2a2 slco1d1 soat2 socs3a
sod1 st3gal7 stk36 sycp1 tbx18 trpv4 ttll3 ttpa

Gene list: ovarian follicle
